Cell type: Epithelial cell, Esophagus, Oesophageal squamous cell carcinoma
Species: Homo sapiens
Database: CellMarker 2.0
Cell Ontology: CL:0000066
Papers: Molecular analysis of Chinese oesophageal squamous cell carcinoma identifies novel subtypes associated with distinct clinical outcomes. EBioMedicine 2020 (PMID 32580137)
Tissue: Esophagus
Condition: Oesophageal squamous cell carcinoma

Marker genes (2):
- PPL (periplakin): experiment (PMID 32580137)
- JUP (junction plakoglobin): experiment (PMID 32580137)
